# fibrillar collagen trimer

Organism: Gallus gallus
Source: Gene Ontology annotations
Aspect: cellular component
Evidence codes: IDA direct assay

Any triple helical collagen trimer that forms fibrils.

Genes annotated directly (1):
- COL1A2 (collagen type I alpha 2 chain): part of, IDA PMID:7929179

Further genes annotated to more specific terms (5):
- COL2A1 (collagen type II alpha 1 chain)
- COL1A1 (collagen type I alpha 1 chain)
- COL3A1 (collagen type III alpha 1 chain)
- COL5A2 (collagen type V alpha 2 chain)
- COL5A1 (collagen type V alpha 1 chain)

Identifier: GO:0005583
Parent terms: is a collagen trimer; is a extracellular protein-containing complex; part of fibrillar collagen complex
Child terms with annotated genes: collagen type I trimer (2); collagen type II trimer (1); collagen type III trimer (1); collagen type V trimer (2)
